# PD 98059 TTD 00010070

Organism: Homo sapiens
Source: Enrichr library DSigDB
Set type: genes related to a drug: targets, kinase assay hits, perturbation signatures and literature links
Resource: http://tanlab.ucdenver.edu/DSigDB/DSigDBv1.0/

Genes (36):
AKT1, AKT2, AKT3, ATAD5, CHEK1, CYP1A2, CYP2C19, CYP2C9, CYP2D6, CYP3A4, GSK3B, HPGD, LCK, MAP2K1, MAP3K1, MAP3K2, MAPK1, MAPK11, MAPK12, MAPK14, MAPK3, MAPK8, MAPT, NPC1, PKM,
PRKCA, RAB9A, RAF1, ROCK1, RPS6KB1, SGK1, SMN1, SMN2, TDP1, THPO, TP53
